Organism: Homo sapiens
Source: Harmonizome dataset Reactome Pathways 2014
Set type: pathway

Genes (70):
ACER1, ACER2, ACER3, ARSA, ARSB, ARSD, ARSF, ARSG, ARSH, ARSI, ARSJ, ARSK, ARSL, ASAH1, ASAH2, CERK, CERS1, CERS2, CERS3, CERS4, CERS5, CERS6, CERT1, CSNK1G2, CTSA,
DEGS1, DEGS2, ENPP7, GALC, GBA1, GBA2, GBA3, GLA, GLB1, GLB1L, GM2A, HEXA, HEXB, KDSR, NEU1, NEU2, NEU3, NEU4, OSBP, PLPP1, PLPP2, PLPP3, PPM1L, PRKD1, PSAP,
SGMS1, SGMS2, SGPL1, SGPP1, SGPP2, SMPD1, SMPD2, SMPD3, SMPD4, SPHK1, SPHK2, SPTLC1, SPTLC2, SPTLC3, STS, SUMF1, SUMF2, UGCG, VAPA, VAPB

Gene set: Sphingolipid metabolism
The chemical reactions and pathways involving sphingolipids, any of a class of lipids containing the long-chain amine diol sphingosine or a closely related base (a sphingoid). (Gene Ontology, GO_0006665)
Link: http://www.reactome.org/PathwayBrowser/#/R-HSA-428157
